Organism: Homo sapiens
Source: Harmonizome dataset COSMIC Cell Line Gene Mutation Profiles
Set type: cell line
Association: gene-cell line associations by mutation of gene in cell line
Measurement: gene mutation by data aggregation

Genes (2836):
A2ML1, AACS, AADACL3, AAGAB, ABCA1, ABCA10, ABCA12, ABCA13, ABCA2, ABCA4, ABCA7, ABCA9, ABCB5, ABCC10, ABCC5, ABCC9, ABCF3, ABHD15, ABHD17A, ABHD2, ABHD3, ABHD5, ABHD8, ABI1, ABI2,
ABL2, ABTB2, ABTB3, ACACB, ACAD11, ACADVL, ACBD3, ACER1, ACO2, ACRBP, ACSL1, ACSM2B, ACTN1, ACTN4, ACTR2, ACVR1C, ADAD2, ADAM10, ADAM15, ADAM2, ADAM22, ADAM23, ADAM28, ADAM29, ADAM9,
ADAMTS10, ADAMTS16, ADAMTS2, ADAMTS4, ADAMTS5, ADAMTS7, ADAMTS9, ADARB1, ADCK5, ADCY3, ADCY5, ADCY6, ADCY8, ADGB, ADGRA1, ADGRB1, ADGRD2, ADGRE5, ADGRL1, ADGRL3, ADGRV1, ADORA3, ADRA1D, ADRA2A, ADRA2B,
AFAP1L1, AFDN, AGAP2, AGAP3, AGAP7P, AGO1, AGO2, AGRN, AHNAK2, AHRR, AIF1L, AIG1, AJAP1, AJUBA, AK7, AK9, AKAP1, AKAP12, AKAP13, AKAP7, AKAP8, AKNA, AKR1A1, AKR1C4, AKTIP,
ALDH1A1, ALDH1L1, ALDH2, ALG12, ALG8, ALKBH3, ALMS1, ALOX12, ALOXE3, ALPK2, ALPK3, ALPL, AMER2, AMFR, AMOTL1, AMPD3, AMPH, ANGEL1, ANK1, ANK2, ANKIB1, ANKLE2, ANKRD11, ANKRD16, ANKRD18A,
ANKRD27, ANKRD35, ANKRD45, ANKS1A, ANKS6, ANO1, ANO8, ANO9, ANP32D, ANXA1, ANXA11, ANXA6, AOC2, AOC3, AP1M2, AP5Z1, APBA1, APBB2, APOBR, APOL6, APOO, APP, APPL2, AQR, ARC,
ARFGAP1, ARFGEF3, ARHGAP19, ARHGAP21, ARHGAP23, ARHGAP25, ARHGAP26, ARHGAP31, ARHGAP35, ARHGAP45, ARHGDIB, ARHGEF1, ARHGEF10, ARHGEF10L, ARHGEF17, ARHGEF19, ARHGEF2, ARHGEF3, ARHGEF40, ARHGEF5, ARID3B, ARID3C, ARID5B, ARIH1, ARIH2,
ARK2C, ARL16, ARMC3, ARNT2, ARSI, ASAP2, ASCL4, ASH2L, ASPM, ASXL2, ATAD2, ATAD5, ATE1, ATF7IP, ATG2A, ATG2B, ATG3, ATG9B, ATL3, ATP10A, ATP11B, ATP11C, ATP13A1, ATP13A2, ATP1A2,
ATP2C2, ATP6V0A2, ATP6V0A4, ATP8A1, ATP8A2, ATP8B3, ATR, ATRX, ATXN1, AVPR1A, AXIN2, AXL, B3GAT1, BACE2, BACH1, BACH2, BAG3, BAG4, BAG6, BAP1, BARX2, BAZ2B, BCHE, BCKDHA, BCL2,
BCL7C, BCL9L, BCLAF1, BDKRB1, BDP1, BEST1, BHMT2, BICDL2, BID, BIN2, BLM, BLTP1, BMP10, BMPR2, BPTF, BRCA1, BRD1, BRD10, BRD8, BRF1, BRICD5, BSDC1, BSN, BSX, BTAF1,
BTBD9, BTN1A1, BTNL9, C1QTNF2, C1R, C2, C2CD3, C3AR1, C5, C8A, C9, CA1, CA10, CA6, CA8, CA9, CABIN1, CABP1, CACNA1A, CACNA1B, CACNA1D, CACNA1F, CACNA1H, CACNA2D1, CACNB1,
CACNG1, CADM1, CALD1, CALU, CAMSAP2, CAND1, CANT1, CANX, CAPN14, CAPN3, CAPZA1, CARD11, CARMIL1, CARMIL2, CARNS1, CASP14, CASP2, CASP4, CASP7, CASP8, CASZ1, CAVIN2, CBFA2T2, CBFA2T3, CBX2,
CBX4, CBX7, CBX8, CBY2, CC2D1A, CCDC12, CCDC13, CCDC142, CCDC144A, CCDC144BP, CCDC157, CCDC34, CCDC57, CCDC60, CCDC61, CCDC62, CCDC74B, CCDC80, CCDC88C, CCDC97, CCIN, CCND3, CCNG1, CCNK, CCR1,
CCR9, CCS, CCSER1, CCSER2, CD163, CD163L1, CD209, CD247, CD27, CD300LB, CD4, CD72, CD93, CDC123, CDC14A, CDC14B, CDC37, CDC42SE1, CDCA7, CDCP1, CDH20, CDH23, CDH26, CDH8, CDHR2,
CDK12, CDK18, CDK2AP1, CDK3, CDK4, CDKL5, CDON, CEACAM16, CEBPD, CEBPZ, CECR2, CELSR1, CENATAC, CENPC, CEP152, CEP170, CEP170B, CEP250, CEP290, CEP350, CEPT1, CERS1, CERS6, CES2, CFAP144P1,
CFAP44, CFAP46, CFAP53, CFDP1, CFHR4, CFTR, CHD1L, CHD4, CHD7, CHRM1, CHRM4, CHRNA1, CHRNA4, CHRNA9, CHRNE, CHST11, CHST12, CHSY1, CIC, CILP2, CIP2A, CIT, CIZ1, CKAP5, CLASP1,
CLASRP, CLCA1, CLCN1, CLCN2, CLCN3, CLCNKB, CLDN10, CLDN14, CLEC16A, CLEC4A, CLOCK, CLTC, CLTCL1, CLUH, CMYA5, CNBD1, CNGA2, CNGB1, CNKSR3, CNNM2, CNNM4, CNOT4, CNP, CNTNAP1, CNTNAP3,
CNTNAP5, CNTRL, CNTROB, COA7, COCH, COG2, COG7, COL12A1, COL13A1, COL15A1, COL22A1, COL24A1, COL27A1, COL4A1, COL5A1, COL5A2, COL5A3, COL6A6, COL7A1, COL8A2, COL9A2, COL9A3, COLEC12, COLGALT1, COMT,
COPA, COPB1, COQ2, CORO6, CORT, CPA4, CPAMD8, CPEB2, CPN1, CPNE1, CPNE2, CPNE6, CPNE8, CPS1, CPXM2, CR2, CRACD, CRAMP1, CRB2, CREB3, CREB3L2, CREB3L3, CRELD2, CRHBP, CRIM1,
CRIP3, CROCC, CRTC1, CRTC2, CRX, CRY1, CRYBA1, CSF1, CSF3, CSMD1, CSMD2, CSMD3, CSPG4, CSPG5, CSPP1, CSRNP1, CSRNP3, CSTF1, CTBP2, CTCF, CTDSPL, CTIF, CTSE, CTTN, CTTNBP2,
CTU2, CUBN, CUEDC1, CUL7, CUL9, CUX1, CUX2, CXADR, CXCL5, CYB561D2, CYB5R4, CYFIP1, CYFIP2, CYGB, CYP11A1, CYP19A1, CYP1B1, CYP21A2, CYP2C9, CYP2E1, CYP2F1, CYP2J2, CYP46A1, CYP4F3, CYP7B1,
CYTH2, CYYR1, DAAM2, DAB1, DAGLA, DAPK3, DAXX, DBH, DBN1, DBR1, DBX1, DCAF15, DCBLD1, DCDC1, DCHS2, DCLRE1A, DCST1, DCST2, DCTN1, DCUN1D3, DDAH1, DDAH2, DDHD2, DDIT4, DDR2,
DDX10, DDX11, DDX17, DDX19B, DDX24, DDX31, DDX39A, DDX52, DDX53, DDX59, DDX60, DDX60L, DECR2, DEFA4, DEFA6, DEFB115, DENND3, DENND4A, DENND6A, DEPDC1, DEPDC1B, DET1, DGCR2, DGCR8, DGKD,
DGKI, DGKQ, DGKZ, DHX30, DHX36, DHX38, DHX58, DIDO1, DIP2A, DIP2B, DISP2, DISP3, DLC1, DLG4, DLGAP2, DLL4, DLST, DLX1, DLX3, DLX4, DMBT1, DMC1, DMD, DMTN, DMWD,
DMXL1, DMXL2, DNA2, DNAAF10, DNAAF3, DNAAF5, DNAH10, DNAH11, DNAH17, DNAH2, DNAH3, DNAH5, DNAH6, DNAI3, DNAJC10, DNAJC14, DNAJC16, DNAJC2, DNASE2, DNMBP, DNMT1, DNMT3A, DNTT, DOCK4, DOCK5,
DOCK6, DOCK9, DOHH, DOK5, DOLK, DPCD, DPH3P1, DPP6, DPYSL2, DRAP1, DRC3, DRD5, DSC1, DSC2, DSC3, DSCAML1, DSG1, DSN1, DSP, DST, DTHD1, DTNBP1, DTX2, DTX4, DUOX1,
DUOX2, DUOXA2, DUS1L, DVL2, DVL3, DYNC1H1, DYSF, DZIP3, EARS2, EBF3, EBNA1BP2, ECE1, ECPAS, ECSIT, EDARADD, EDIL3, EEF2, EEF2K, EFCAB5, EFEMP1, EFL1, EFNA2, EFNB3, EFS, EGF,
EGFR, EGLN2, EGR1, EHBP1, EHD1, EIF2AK4, EIF2B2, EIF3J, EIF3L, EIF4ENIF1, EIF4G3, EIF5A, ELF3, ELFN1, ELL, ELL3, ELMO1, ELMO3, ELMOD3, ELN, EMILIN3, EML1, EMP2, ENG, ENOX1,
ENPEP, ENTPD2, ENTPD4, ENTPD6, ENTPD8, ENTREP2, EP300, EP400, EPB41, EPB41L3, EPC2, EPHA1, EPHA10, EPHA6, EPHA8, EPHB2, EPHB3, EPHB6, EPN1, EPN2, EPPK1, EPS8, ERBB2, ERBB4, ERCC8,
ERGIC3, ERI2, ERICH1, ERICH6B, ERLIN2, ERN1, ESPL1, ESRP1, ESRRB, ESRRG, ESS2, ETNK1, ETS2, ETV5, EVPL, EXD3, EXOC2, EXOC3L4, EXOC4, EXT1, EXTL1, EYA1, EZH1, F8, FAM111A,
FAM114A1, FAM149B1, FAM151A, FAM161B, FAM219A, FAM221B, FAM227A, FAR2, FARSA, FASN, FAT1, FAT3, FAT4, FBH1, FBLN1, FBLN7, FBN1, FBN3, FBXL13, FBXL6, FBXL7, FBXL9P, FBXO10, FBXO17, FBXO22,
FBXO25, FBXO32, FBXO33, FBXO38, FBXO44, FBXO46, FBXO6, FCGR2A, FCHO1, FCHO2, FCRL3, FCRL4, FCRL6, FCSK, FEN1, FER1L5, FER1L6, FERMT1, FES, FEZF1, FFAR2, FGB, FGD3, FGD4, FGF18,
FGF2, FGF21, FGFR3, FGFR4, FGL2, FGR, FHIP2B, FICD, FIGNL1, FKBP15, FKBP6, FLG, FLG2, FLI1, FLNA, FLNB, FLNC, FLT1, FLT3, FLT4, FLVCR2, FMN2, FMNL1, FMNL2, FNDC1,
FNDC3B, FOSB, FOSL1, FOXC1, FOXC2, FOXD4, FOXE3, FOXF2, FOXG1, FOXI2, FOXJ3, FOXK1, FOXN3, FOXO1, FOXP1, FOXP4, FOXQ1, FPR1, FRAS1, FREM2, FRY, FRYL, FTL, FUBP3, FUCA2,
FUNDC2P1, FYTTD1, FZD6, FZD7, FZD8, GABBR2, GABRB3, GABRG3, GABRR1, GAK, GAL3ST3, GAL3ST4, GALNT10, GALNT2, GALNT5, GALR1, GALR2, GANAB, GANC, GAREM2, GARNL3, GAS2L1, GAS2L2, GASK1A, GATAD2B,
GBF1, GBP4, GBP6, GBX2, GC, GCC2, GCM1, GCN1, GCNT3, GDAP1, GDF6, GDF7, GDPD4, GEMIN5, GFAP, GFOD1, GFRAL, GGA1, GGT2P, GIGYF2, GIMAP6, GINS2, GJA3, GJA8, GJB5,
GJC1, GLI1, GLRA1, GLRX2, GLS2, GLYATL3, GLYR1, GMPR, GNA12, GNAI3, GNB3, GNPAT, GOLGA2, GOLGA6L2, GOLIM4, GOLPH3L, GOPC, GORASP2, GOT1, GP6, GPAA1, GPANK1, GPATCH1, GPATCH2, GPATCH2L,
GPATCH4, GPBP1L1, GPC2, GPC5, GPI, GPR146, GPR149, GPR152, GPR158, GPR162, GPR180, GPR3, GPR32, GPR34, GPR37, GPR39, GPR50, GPR83, GPRC5B, GPRC5C, GPRC5D, GPRIN2, GPSM2, GPT2, GRAMD1A,
GRB7, GREB1, GRHL3, GRIA2, GRIA4, GRID2, GRIK3, GRIN1, GRIN2D, GRIP2, GRK2, GRM1, GRM2, GRM5, GRM6, GSC, GSDMA, GSDMD, GSE1, GSN, GSTCD, GSTZ1, GSX2, GTF2E1, GTF2IRD1,
GTF3C1, GTF3C4, GTSF1, GUCA2A, GUCY2D, GZMK, H2BC14, H2BC26, H2BC6, H4C5, H4C7, H6PD, HABP4, HADH, HADHB, HAGH, HAL, HAND2, HAO2, HAPLN4, HASPIN, HCAR1, HCN1, HCN3, HDAC2,
HEATR5B, HEATR6, HECTD1, HECW1, HELT, HELZ, HEMGN, HEPHL1, HERC1, HERC5, HERPUD1, HEXD, HEXIM1, HEY2, HFM1, HGSNAT, HHATL, HIP1, HIPK2, HIVEP1, HIVEP3, HK1, HK2, HKDC1, HLA-A,
HLA-DQB1, HLA-DQB2, HMCN1, HMGB1, HMGB4, HOXA2, HOXA5, HOXB3, HOXB9, HPS4, HPX, HRG, HRH2, HRNR, HS3ST3A1, HS6ST3, HSD11B2, HSF2BP, HSF5, HSP90AB1, HSPA2, HSPA6, HSPG2, HTR1D, HTR1E,
HTR2C, HTR5A, HTR7, HTRA1, HTT, HUS1B, HVCN1, HYOU1, ICAM5, IDH2, IDH3A, IDO1, IFFO1, IFFO2, IFNLR1, IFRD2, IFT172, IFT57, IGDCC4, IGF2R, IGFL2, IGFLR1, IGHV1OR21-1, IGSF22, IGSF9B,
IKBIP, IKBKB, IKZF1, IL10RA, IL1B, IL22RA1, IL25, IL27RA, IL36G, IL4R, ILF3, ILK, IMMP2L, IMMT, IMPA2, IMPG2, INCENP, ING1, INO80, INPP5A, INPPL1, INSR, INTS1, INTS11, INTS14,
INTS4, INTS6, INTU, IQCC, IQCE, IQCF1, IQCN, IQGAP1, IQSEC3, IRAK2, IRAK4, IRF1, IRF2, IRS2, IRX2, IRX6, ISG20L2, ITGA1, ITGA2, ITGA5, ITGAE, ITGAM, ITGB4, ITGBL1, ITIH4,
ITIH5, ITK, ITPKA, ITPR1, ITPR3, IVNS1ABP, JAG2, JAK2, JAK3, JAKMIP1, JAKMIP3, JMJD4, JMJD6, JPH3, JPH4, KALRN, KANK2, KANK4, KAT14, KAT6B, KATNA1, KATNIP, KAZN, KCNA1, KCNA2,
KCNC1, KCNC4, KCNG2, KCNH1, KCNH2, KCNH5, KCNH7, KCNH8, KCNJ2, KCNMA1, KCNMB4, KCNN1, KCNN2, KCNQ3, KCNQ4, KCNV2, KCTD1, KCTD8, KDM2B, KHDRBS3, KIAA0232, KIAA0753, KIAA1549, KIDINS220, KIF13A,
KIF13B, KIF17, KIF18A, KIF19, KIF1B, KIF20B, KIF21A, KIF21B, KIF26B, KIF2C, KIF3A, KIF7, KIF9, KIFAP3, KIFC1, KIFC2, KIR2DS4, KIR3DL3, KIRREL3, KIT, KLC2, KLF13, KLF5, KLHL1, KLHL12,
KLHL23, KLHL32, KLHL34, KLHL38, KLK14, KLK8, KMT2D, KMT5B, KNDC1, KPNA1, KPNA7, KPNB1, KRABD5, KRI1, KRT10-AS1, KRT17, KRT19, KRT23, KRT28, KRT6B, KRT72, KRT74, KRT79, KRT84, KRTAP5-1,
KSR1, KSR2, KY, KYAT3, KYNU, LACRT, LAMA1, LAMA2, LAMA3, LAMA4, LAMB1, LAMB3, LAMB4, LAP3, LAPTM4B, LCE3A, LCK, LCMT2, LCT, LDLR, LDLRAD2, LEKR1, LGALS13, LGALS3, LGALS9,
LGR6, LHFPL3, LHX9, LIG3, LILRB2, LIMK1, LIN7B, LIN9, LINGO1, LINGO3, LIPG, LIPM, LITAF, LLGL2, LMBR1, LMBR1L, LMBRD1, LMF2, LMNB1, LMTK2, LMTK3, LMX1B, LOC541473, LONP1, LOXHD1,
LOXL2, LPA, LPAR1, LPAR5, LRATD1, LRBA, LRCH1, LRFN1, LRIG1, LRIT1, LRP1, LRP2, LRRC30, LRRC31, LRRC36, LRRC37B, LRRC66, LRRC7, LRRC8D, LRRFIP2, LRRK1, LRRN1, LRRN2, LRRTM2, LTA4H,
LTB, LTBP1, LTBP2, LTBP4, LTK, LUC7L2, LUM, LY6G5B, LY6G5C, LY6G6D, LYPD3, LZTR1, LZTS3, MAEA, MAGI1, MALT1, MAMLD1, MAN2A2, MANF, MAP1A, MAP1B, MAP1S, MAP3K1, MAP3K12, MAP3K13,
MAP3K4, MAP3K5, MAP3K6, MAP3K8, MAP3K9, MAP4, MAP4K1, MAP7, MAP7D1, MAPK1, MAPK11, MAPK15, MAPK7, MAPKAPK3, MAPKAPK5, MAPKBP1, MARCHF1, MARCHF7, MARF1, MARK1, MARK4, MAST1, MATCAP1, MATN4, MAU2,
MAVS, MCAT, MCF2L, MCHR1, MCM4, MCMBP, MCOLN1, MDC1, MDH1, ME1, MED12L, MED15, MED16, MED24, MEFV, MEGF10, MEGF8, MEI1, MELTF, MEN1, MEP1A, MEP1B, MEPE, MET, METAP1D,
METTL16, METTL17, METTL2B, METTL3, METTL8, MEX3B, MEX3C, MFGE8, MFN2, MFSD6, MGA, MGAT1, MGAT5, MIA2, MIB2, MICU1, MIP, MIS18BP1, MKI67, MLH3, MLKL, MLLT6, MLNR, MLXIP, MLYCD,
MME, MMP15, MMP21, MMP24, MMP25, MMP28, MMS19, MN1, MOCOS, MOV10, MPHOSPH8, MPL, MPPE1, MPPED1, MPST, MRC2, MRGPRD, MRGPRX1, MRGPRX4, MRI1, MROH7, MRPL18, MRPL19, MRPL38, MRPS12,
MRPS6, MS4A15, MS4A4A, MSH2, MSH6, MSLN, MST1R, MTCH1, MTCL2, MTERF3, MTF2, MTG2, MTO1, MTUS2, MUC12, MUC16, MUC19, MUC20, MUC4, MUC5AC, MUC5B, MUC6, MVB12A, MX2, MXI1,
MXRA5, MYADM, MYBPC1, MYBPC2, MYBPH, MYC, MYCBP2, MYEF2, MYH10, MYH11, MYH14, MYH15, MYH3, MYH6, MYH7, MYH9, MYLIP, MYLK, MYO15A, MYO1F, MYO1G, MYO5B, MYO6, MYO7A, MYO7B,
MYO9B, MYOF, MYOM1, MYOM2, MYOZ2, MZF1, NAA16, NAA35, NACAD, NANP, NAPEPLD, NAPRT, NAPSB, NARF, NBEAL1, NBEAL2, NBPF3, NCAM1, NCAPD2, NCAPD3, NCCRP1, NCKAP5L, NCOA2, NCOA7, NCOR1,
NCR3, NDC80, NDN, NDRG1, NDST1, NDST3, NDUFAF3, NEB, NECAB2, NECTIN4, NEFM, NEK9, NELFA, NELL2, NEO1, NETO1, NEU3, NEURL4, NEXMIF, NFATC2, NFATC4, NFIC, NFKB1, NFKBIB, NFXL1,
NFYC, NGEF, NHLRC1, NHLRC3, NHLRC4, NHS, NHSL1, NHSL3, NIBAN3, NID2, NIPAL4, NISCH, NIT1, NKAPL, NKX2-6, NKX6-2, NLE1, NLRC5, NLRP2, NLRP8, NLRX1, NMNAT1, NMT2, NOD1, NOL4,
NOL7, NOTCH2, NPAS3, NPAT, NPHP4, NPHS1, NPRL3, NR3C1, NRAP, NRBF2, NRG3, NRP2, NRXN1, NRXN3, NSD1, NSD3, NSUN5, NT5C1A, NT5C3B, NT5DC2, NTF3, NTMT2, NTN1, NTRK2, NTSR2,
NUBP2, NUDT15, NUMA1, NUMBL, NUP153, NUP210, NUP210L, NUP93, OAS2, OASL, OBSCN, OCIAD2, OGDH, OGDHL, OGFOD1, OLFML2B, OMA1, OPA1, OPLAH, OPTN, OR10C1, OR10G8, OR10K1, OR10T2, OR11G2,
OR12D2, OR13G1, OR14A2, OR1N2, OR2A5, OR2AJ1, OR2AP1, OR2D3, OR2M2, OR2T3, OR2Z1, OR4K14, OR4S1, OR51A4, OR51S1, OR5B2, OR5H1, OR5K4, OR5T1, OR6C6, OR6K2, OR6M1, OR6V1, OR7C1, OR7D4,
OR7E24, OR8B3, OR8I2, OR8J3, OR9G4, OSBP2, OSBPL2, OSBPL3, OSBPL7, OSGIN1, OSGIN2, OSMR, OTOF, OTOG, OTUB1, OTUD4, OTUD7B, OTX1, P2RX1, PABPC4, PACS1, PADI4, PAH, PAIP2B, PAK1,
PAK5, PALD1, PALM, PALM2AKAP2, PALS1, PAN2, PANX3, PAPLN, PAPOLA, PAPPA, PAPPA2, PAQR8, PAQR9, PARP8, PARS2, PARVA, PARVB, PAX5, PAXIP1, PBRM1, PBX3, PBX4, PBXIP1, PCCA, PCDH1,
PCDH10, PCDH11X, PCDH17, PCDH19, PCDH7, PCDHA1, PCDHA12, PCDHA13, PCDHA3, PCDHA4, PCDHA5, PCDHA6, PCDHA7, PCDHA9, PCDHAC2, PCDHB11, PCDHB14, PCDHB15, PCDHB16, PCDHB3, PCDHB5, PCDHB6, PCDHG@, PCDHGA1, PCDHGA12,
PCDHGA2, PCDHGA3, PCDHGA5, PCDHGA6, PCDHGA8, PCDHGA9, PCDHGB1, PCDHGB3, PCDHGB4, PCDHGB7, PCDHGC3, PCDHGC5, PCED1A, PCED1B, PCLO, PCM1, PCNX1, PCNX2, PCSK1, PCSK6, PCYOX1, PDE2A, PDE4A, PDE4B, PDE4DIP,
PDE5A, PDE6C, PDE8A, PDE8B, PDK4, PDLIM3, PDPR, PDX1, PDZD2, PDZD7, PDZD8, PDZK1IP1, PDZRN3, PDZRN4, PECR, PEPD, PER1, PEX19, PFKP, PGAM2, PGBD4, PGD, PGK2, PGM1, PGM5,
PHF2, PHF20, PHF23, PHF3, PHKG2, PHLDB1, PHLDB2, PHLPP2, PHOX2B, PHRF1, PHTF1, PI4KA, PIAS3, PICALM, PIGK, PIGS, PIH1D1, PIK3CA, PIK3IP1, PIK3R2, PIKFYVE, PIP4K2A, PIP5K1B, PIP5K1C, PITPNA,
PITRM1, PIWIL4, PJA1, PKD1, PKD1L1, PKD2L1, PKHD1, PKN3, PKNOX1, PKNOX2, PLA2G2F, PLA2R1, PLAGL2, PLAUR, PLCB2, PLCD3, PLCE1, PLCG2, PLD2, PLEKHA1, PLEKHA2, PLEKHA4, PLEKHA6, PLEKHF1, PLEKHG2,
PLEKHG3, PLEKHM3, PLPBP, PLPPR5, PLSCR4, PLXNA2, PLXNA4, PLXNB2, PLXND1, PMEL, PML, PMM1, PNMA1, PNPLA7, PNPLA8, POFUT4, POLE2, POLR3A, POLR3E, POM121C, POM121L2, PON1, POP7, POU2F1, POU4F3,
POU5F1B, PPARA, PPARG, PPDPF, PPEF1, PPEF2, PPFIA4, PPIL2, PPL, PPM1A, PPM1D, PPM1F, PPM1K, PPP1R12C, PPP1R13L, PPP1R3A, PPP1R3B, PPP2R1B, PPP2R3A, PPP2R5D, PPP2R5E, PPP3CB, PPP4R1, PPP4R1L, PPT1,
PPWD1, PRAM1, PRDM1, PRDM11, PRDM16, PRDX1, PREPL, PRG4, PRH2, PRICKLE4, PRKAA1, PRKAA2, PRKAR1B, PRKCG, PRKCQ, PRKCZ, PRKD3, PRKDC, PRL, PRLHR, PRMT8, PRND, PRODH2, PROKR1, PROM1,
PROX2, PRPF8, PRPS1L1, PRR12, PRR15, PRR23C, PRRC2A, PRRC2B, PRRC2C, PRRX1, PRSS16, PRSS21, PRSS23, PRSS35, PRSS36, PRSS38, PRTG, PRUNE2, PSD2, PSG3, PSMA1, PSMA2, PSMB10, PSMC3, PSMC3IP,
PSMC6, PTCH1, PTCH2, PTCHD3, PTF1A, PTGR1, PTGR3, PTH1R, PTH2R, PTP4A2, PTPDC1, PTPN21, PTPRB, PTPRC, PTPRD, PTPRF, PTPRJ, PTPRN, PTPRN2, PTPRT, PTPRU, PUM1, PVR, PWP2, PXDC1,
PXDN, QKI, QPCTL, QRICH2, QSER1, QSOX2, RAB11FIP1, RAB11FIP4, RAB13, RAB2A, RAB4B, RABGAP1, RAC1, RAD18, RAD21, RAD23A, RAD51C, RADIL, RAI1, RALGAPA2, RALGAPB, RALGPS2, RANBP2, RANBP9, RAP1B,
RAP1GAP, RAPGEF1, RAPGEF2, RAPGEF6, RARA, RARG, RARS1, RARS2, RASA2, RASA3, RASAL2, RASGRF2, RASGRP1, RASGRP3, RASGRP4, RASSF2, RASSF8, RAVER1, RBFOX1, RBM12B, RBM19, RBM26, RBM3, RBM4, RBM47,
RBM5, RBMS2, RBMS3, RBMXL2, RBP3, RBX1, RELB, RELCH, RELN, REPIN1, RETSAT, REV3L, RFC5, RFX7, RGS12, RGS14, RGS20, RGS22, RGS3, RGS6, RHBDF1, RHBG, RHCE, RHOBTB2, RHPN2,
RIC1, RIF1, RIMS2, RIMS3, RIN3, RING1, RINL, RIOX2, RIPOR1, RIT1, RLN2, RMDN3, RNASE1, RNASEL, RNF113B, RNF139, RNF146, RNF152, RNF17, RNF182, RNF186, RNF213, RNF220, RNF31, RNFT2,
ROBO1, ROBO2, ROBO3, ROBO4, ROR1, ROR2, ROS1, RPA1, RPGRIP1, RPGRIP1L, RPL23, RPL7, RPP21, RPP38, RPS12, RPS6KA2, RPS6KA4, RPS6KB2, RRAGC, RREB1, RRP12, RRP9, RSF1, RSPH1, RTF1,
RTL4, RTL6, RTN1, RTN2, RTN4, RTP1, RUBCNL, RUFY2, RUSC1, RXFP1, RYR1, RYR2, RYR3, S100A7P3, SAAL1, SACK1B, SACK1G, SACK1H, SAE1, SALL1, SALL3, SAMD3, SAMD4B, SAMSN1, SAP30BP,
SARDH, SART3, SASH1, SATL1, SAXO6, SBF1, SBF2, SCAP, SCAPER, SCARF1, SCLT1, SCLY, SCN10A, SCN1A, SCN2A, SCN3A, SCN4A, SCN9A, SCRN1, SCRT1, SCUBE3, SDC2, SDF2, SDF2L1, SDK1,
SDK2, SEC14L3, SEC14L6, SEC23B, SEC24A, SEC61A1, SELENOI, SELP, SEMA3B, SEMA3C, SEMA3E, SEMA3F, SEMA3G, SEMA4B, SEMA4C, SEMA4D, SEMA6B, SEPTIN10, SEPTIN9, SERINC1, SERPINA9, SERPINC1, SERPINH1, SETBP1, SETD5,
SEZ6, SEZ6L, SFI1, SFMBT2, SFSWAP, SFTPA1, SGK2, SGO1, SH2D7, SH3BP4, SH3BP5L, SH3GL1, SH3KBP1, SH3PXD2A, SH3RF1, SHANK2, SHANK3, SHC1, SHPK, SHPRH, SHQ1, SHROOM2, SHTN1, SIDT1, SIDT2,
SIGLEC1, SIK3, SIN3A, SIN3B, SIPA1, SIPA1L1, SIPA1L2, SIPA1L3, SIRAL1, SIRT1, SIX2, SIX3, SIX6, SKIC2, SLAMF1, SLC10A2, SLC12A2, SLC12A4, SLC12A5, SLC16A14, SLC16A3, SLC16A6, SLC16A8, SLC17A3, SLC17A8,
SLC17A9, SLC18A3, SLC1A2, SLC22A1, SLC22A4, SLC24A1, SLC24A4, SLC25A10, SLC25A18, SLC25A2, SLC25A23, SLC25A25, SLC25A34, SLC25A35, SLC25A48, SLC26A11, SLC27A2, SLC27A6, SLC28A3, SLC29A4, SLC2A10, SLC2A12, SLC2A3, SLC2A9, SLC30A3,
SLC35D2, SLC35G2, SLC37A1, SLC38A1, SLC38A10, SLC38A12, SLC38A8, SLC39A10, SLC39A13, SLC41A3, SLC44A2, SLC44A5, SLC45A3, SLC4A10, SLC4A11, SLC4A1AP, SLC4A3, SLC4A5, SLC4A8, SLC5A1, SLC5A12, SLC5A2, SLC5A4, SLC5A9, SLC61A1,
SLC68A1, SLC6A1, SLC6A16, SLC6A17, SLC6A20, SLC6A5, SLC71A1, SLC75A1, SLC7A10, SLC7A11, SLC7A6, SLC9A4, SLC9A6, SLC9C2, SLCO2B1, SLCO6A1, SLF2, SLFN11, SLFN12L, SLFN13, SLFN5, SLIT2, SLIT3, SLITRK5, SLMAP,
SLX4, SMAD6, SMARCA2, SMARCA4, SMARCA5, SMARCC1, SMC1A, SMG7, SMPD3, SMPD4, SMYD2, SNCAIP, SNED1, SNPH, SNRK, SNRNP70, SNRPA1, SNX16, SNX18, SNX20, SNX21, SNX25, SOS1, SOST, SOWAHB,
SOX1, SOX14, SOX3, SOX30, SP8, SPAG16, SPAG17, SPART, SPATA2, SPATA4, SPATA6, SPEF2, SPHK2, SPICE1, SPMAP2, SPMIP8, SPOCD1, SPON1, SPRED1, SPRTN, SPRY4, SPTAN1, SPTB, SPTBN1, SPTBN2,
SPTBN5, SPTY2D1, SRBD1, SRCAP, SRCIN1, SRD5A3, SREK1, SRF, SRM, SRPK2, SRRM2, SRRT, SS18L1, SSB, SSBP3, SSC4D, SSC5D, SSH1, SSH3, SSTR2, SSTR3, ST13, ST3GAL5, ST6GALNAC1, ST6GALNAC6,
ST7L, ST8SIA3, STAC2, STAG3, STAP1, STARD10, STARD3, STARD4, STARD8, STAT1, STAT6, STAU1, STEAP1B, STIL, STK11, STK11IP, STK25, STK32A, STK32C, STK35, STOML2, STOX2, STRADA, STRAP, STRC,
STX11, STX2, STXBP1, SUFU, SULF2, SULT1A1, SULT2B1, SUN1, SUPT16H, SUPT6H, SUPV3L1, SURF2, SURF6, SUSD5, SV2C, SVEP1, SVIL, SVOPL, SYCE2, SYK, SYNCRIP, SYNE1, SYNE2, SYNGAP1, SYNGR4,
SYNPO2, SYT11, SYT16, SYTL1, SZT2, TACC2, TAF1C, TAF1L, TAF2, TAF6, TAF8, TAFA1, TAGAP, TANK, TAOK3, TAP2, TARS2, TAS2R10, TAS2R31, TBC1D2, TBC1D21, TBC1D23, TBC1D24, TBC1D29P, TBC1D8,
TBC1D9, TBC1D9B, TBCCD1, TBL1X, TBL3, TBR1, TBX4, TCEA3, TCEAL4, TCERG1, TCF20, TCF7, TCOF1, TCP10L, TCP11L1, TDP1, TDP2, TDRD12, TDRD6, TDRD7, TEAD1, TECPR1, TECTA, TEKT3, TENM2,
TENM4, TENT5A, TEP1, TET1, TEX264, TEX35, TEX38, TEX9, TF, TFAP2C, TFRC, TGFB1I1, TGFB3, TGFBI, TGFBR2, TGIF2LX, THAP2, THAP9, THBS1, THG1L, THOC6, THSD7A, THY1, TIAM1, TICAM1,
TIGD3, TIGD6, TIGIT, TIMD4, TIMELESS, TINAGL1, TINF2, TLCD3B, TLE1, TLE5, TLL1, TLL2, TLN1, TLN2, TLR2, TLR3, TLR5, TM9SF4, TMC6, TMEM106A, TMEM115, TMEM132A, TMEM132C, TMEM132D, TMEM150A,
TMEM150B, TMEM161A, TMEM161B, TMEM174, TMEM214, TMEM26, TMEM44, TMEM63C, TMEM79, TMEM80, TMIGD2, TMPO, TMPRSS11D, TMPRSS15, TNF, TNFRSF6B, TNFRSF9, TNFSF10, TNFSF13B, TNK1, TNPO3, TNRC6A, TNS1, TNS2, TNS3,
TNXB, TOGARAM2, TOM1, TOP1MT, TOP2B, TOP3A, TOP3B, TP53, TP53I3, TP63, TPBG, TPTE, TRABD, TRAF1, TRAF5, TRAPPC12, TREML1, TRERF1, TRHDE, TRIM2, TRIM25, TRIM26, TRIM32, TRIM33, TRIM40,
TRIM6, TRIM67, TRIM71, TRIM72, TRIML1, TRIO, TRIP10, TRMT11, TRPM1, TRPM2, TRPM3, TRPM8, TRPV2, TRPV6, TSC1, TSC2, TSGA13, TSHZ2, TSKS, TSLIG3A, TSNAXIP1, TSPAN32, TSPAN33, TSPOAP1, TSPYL2,
TSPYL6, TSR1, TSSK6, TTBK1, TTC27, TTC3, TTC33, TTC38, TTC6, TTC7A, TTC7B, TTC8, TTLL11, TTLL4, TTLL8, TTN, TTR, TUBA1A, TUBA1C, TUBB6, TULP4, TWF1, TWF2, TYK2, TYMP,
TYMS, TYRO3, U2AF2, U2SURP, UBA5, UBE2J2, UBE2NL, UBE2T, UBE2V2, UBE3B, UBFD1, UBL7, UBN1, UBP1, UBR3, UBR4, UBR5, UCN3, UEVLD, UFD1, UGGT1, UHRF1, ULK1, UMODL1, UNC13B,
UNC45B, UNC5B, UNC5C, UNC79, UNC80, UNC93B6, UNK, UPF1, UPF2, UPF3A, UQCRC2, UROC1, USE1, USH1G, USP13, USP19, USP3, USP34, USP35, USP42, USP47, USP9Y, UTP11, UTRN, VAC14,
VANGL1, VCF2, VCL, VENTX, VEZT, VIRMA, VIT, VNN2, VPS11, VPS13A, VPS13B, VPS13D, VPS18, VPS33A, VPS37A, VPS37D, VPS4A, VSTM4, VTCN1, VWA3B, VWA5B1, VWA5B2, WAPL, WASF1, WASF2,
WASF3, WASHC4, WBP4, WDR11, WDR19, WDR27, WDR35, WDR53, WDR7, WDR72, WDR74, WDR81, WDR82, WDR87, WDR88, WEE2, WHRN, WNK2, WNK4, WNT2B, WNT3, WNT7B, WNT9A, WNT9B, WRAP53,
WRN, WSB2, WSCD1, WWOX, XAB2, XKRX, XPNPEP1, XPNPEP2, XPO4, XYLT1, XYLT2, YIPF7, YPEL4, YTHDC2, ZAP70, ZAR1, ZBP1, ZBTB10, ZBTB20, ZBTB3, ZBTB38, ZBTB4, ZBTB45, ZBTB47, ZBTB48,
ZBTB7A, ZBTB7C, ZBTB8B, ZBTB9, ZC3H10, ZC3H12C, ZC3H14, ZC3H4, ZC3H6, ZC3H7B, ZC3HAV1, ZDHHC11, ZDHHC13, ZDHHC14, ZDHHC16, ZDHHC8, ZEB2, ZER1, ZFAND4, ZFHX2, ZFHX3, ZFHX4, ZFP28, ZFP36L1, ZFP41,
ZFP57, ZFP69B, ZFYVE1, ZIC3, ZIC5, ZKSCAN2, ZKSCAN5, ZKSCAN8, ZMAT4, ZMIZ1, ZMIZ2, ZMYM2, ZNF106, ZNF114, ZNF142, ZNF143, ZNF16, ZNF185, ZNF195, ZNF205, ZNF215, ZNF217, ZNF219, ZNF222, ZNF234,
ZNF235, ZNF251, ZNF264, ZNF267, ZNF280D, ZNF285, ZNF287, ZNF300, ZNF317, ZNF318, ZNF324B, ZNF33B, ZNF34, ZNF341, ZNF362, ZNF365, ZNF366, ZNF384, ZNF398, ZNF425, ZNF426, ZNF43, ZNF44, ZNF440, ZNF444,
ZNF446, ZNF462, ZNF48, ZNF496, ZNF507, ZNF513, ZNF516, ZNF517, ZNF540, ZNF541, ZNF544, ZNF546, ZNF549, ZNF550, ZNF558, ZNF560, ZNF564, ZNF582, ZNF587, ZNF589, ZNF605, ZNF608, ZNF610, ZNF614, ZNF638,
ZNF646, ZNF649, ZNF658, ZNF66, ZNF662, ZNF667, ZNF681, ZNF69, ZNF697, ZNF700, ZNF71, ZNF732, ZNF74, ZNF768, ZNF77, ZNF770, ZNF777, ZNF785, ZNF80, ZNF814, ZNF821, ZNF835, ZNF84, ZNF92, ZNG1A,
ZNRD2, ZPLD1, ZRSR2P1, ZSCAN22, ZSCAN25, ZSCAN5A, ZSCAN5B, ZSWIM4, ZSWIM6, ZSWIM8, ZXDC

Gene set: SUP-T1
Human T cell lymphoma cell line; established from the pleural effusion of an 8-year-old boy with T-lymphoblastic lymphoma in relapse. (BRENDA Tissue and Enzyme Source Ontology, BTO_0003582)
